Organism: Homo sapiens
Source: Enrichr library Rare Diseases GeneRIF ARCHS4 Predictions
Set type: genes associated with a disease
Resource: https://www.ncbi.nlm.nih.gov/gene/about-generif

Genes (200):
ABCC1, ABCD1, ACTN1, ACTN4, ACTR2, ACTR3, ADAM15, ADAM9, AKT1, ANAPC2, ANKRD52, ANO6, ANXA5, APH1A, ARHGAP31, ARHGEF11, ARHGEF2, ATP13A3, ATXN7L3, B4GALT5, BCL3, BLTP2, CALR, CAPN1, CAPN2,
CAPNS1, CAST, CCAR2, CDC42BPB, CDC50A, CENPB, CHMP4B, CHPF2, CLCN7, CLIC4, CLTC, CMTR1, CNOT1, CNOT12, CRTAP, CTNNA1, CYFIP1, DHX38, DLST, DNM2, EHBP1L1, EHD1, EHD4, EIF3B, EIF4G1,
ELF4, ERF, ESYT2, ETF1, FAM120A, FLII, FLNA, FOSL2, FURIN, GAK, GALNT2, GANAB, GATAD2A, GCN1, GNA13, GNG12, GNS, GPR107, GRINA, GRN, HDGF, HDLBP, HNRNPL, HNRNPUL1, IER3,
IGF2R, IL13RA1, INCENP, INF2, INPPL1, IPO7, IQGAP1, ISY1-RAB43, ITGB1, KDM5C, KHNYN, LAMC1, LAMP1, LASP1, LIMA1, LMNA, LRP10, LRRC59, MAFG, MAN2B1, MAPKAP1, MAPKAPK2, MGAT1, MGAT4B, MINK1,
MMP14, MOGS, MSN, MYH9, MYO1C, MYO1E, MYO9B, MYOF, NACC1, NDST1, NFE2L1, NFKB1, NFKB2, NIBAN2, NOMO1, NOP9, NOTCH2, NPLOC4, NUCB1, OGFR, P4HB, PACSIN2, PALM2AKAP2, PARP4, PDIA3,
PFKFB3, PHRF1, PI4K2A, PI4K2B, PICALM, PIEZO1, PIP5K1A, PKM, PLCB3, PLEKHM2, PLXNB2, PNPLA6, PPARD, PTPN1, PXN, RAB35, RAB5C, RAD23B, RAPGEF1, RIPK1, RNF145, RNF19B, RPS6KA4, RRBP1, SBNO2,
SDF4, SEC61A1, SEPTIN9, SHC1, SLC39A7, SLC4A2, SMG5, SNX33, SNX9, SP1, SPSB1, SRC, STK24, SUPT6H, SURF4, SZRD1, TAOK2, TBC1D2B, TFE3, TGFBR2, TGOLN2, TICAM1, TLN1, TM9SF3, TMBIM1,
TMEM127, TMEM63B, TNIP1, TNS3, TPD52L2, TPM4, TRAPPC10, TRIM25, TRIO, TRIP10, TRIP12, U2AF2, UBE2Z, UBE3C, UPF1, USP12, VCP, WDR1, WDR81, YKT6, ZC3H12A, ZDHHC20, ZDHHC5, ZDHHC7, ZFP91

Set: Nodular melanoma
